# Inner root sheath cell, Skin

Organism: Mus musculus
Source: CellMarker 2.0
Tissue: Skin
Condition: normal

Marker genes (11):
- Krt27 (keratin 27): experiment (PMID 32109378)
- Cryba4 (crystallin, beta A4): experiment (PMID 32109378)
- Krt73 (keratin 73): experiment (PMID 32109378)
- Krt72 (keratin 72): experiment (PMID 32109378)
- Maf (MAF bZIP transcription factor): experiment (PMID 32109378)
- Cux1 (cut-like homeobox 1): experiment (PMID 32109378)
- Tchh (trichohyalin): experiment (PMID 32109378)
- Gata3 (GATA binding protein 3): experiment (PMID 32109378)
- Fbp1 (fructose bisphosphatase 1): experiment (PMID 32109378)
- Prss53 (serine protease 53): experiment (PMID 32109378)
- Krt71 (keratin 71): experiment (PMID 32109378)

Cell Ontology: CL:0002560
Papers: The Molecular Anatomy of Mouse Skin during Hair Growth and Rest. Cell stem cell 2020 (PMID 32109378)
